Organism: Homo sapiens
Source: ChEA3 tissue library, skin
Content: genes co-expressed with the factor in samples of this tissue

Co-expressed genes (300):
DPYSL5, POU3F2, NCAN, SOX1, POU3F4, KLHDC8A, GBX2, CRB2, APC2, SOX3, PRTG, CNTFR, PCDH19, SMOC1, CNPY1, CTNND2, SEMA5B, CPNE4, EFCC1, CELF3, RP11-216N14.5, TMEM151B, RFX4, NEUROG2, IGDCC3,
NES, GSX1, HNRNPUP1, LRRC55, ILDR2, LRRC4B, POU3F3, TTYH1, KCNC1, SCRT1, SPSB4, TUBA1A, LRRTM3, CACNG4, NKAIN4, IGFBPL1, ST8SIA2, SOX11, DTX4, ST6GALNAC5, MARCKSL1, TOX3, BTBD17, DPYSL4, PEG10,
PAX5, BASP1P1, DCC, NXPH1, TAAR3P, PCDH8, COL2A1, PTPRZ1, PLCH1, EPCIP, MACROH2A2, PCDH15, TRAPPC13P1, PREX1, LY6H, CKB, BRSK2, TMEM121B, CTXN1, CCDC177, SHD, RGMA, RP1-161N10.1, TMEM200C, RHBDL3,
KCNH8, SOX21, GREB1, RP11-364B14.3, MSI1, SEPTIN3, CTC-398G3.6, WSCD1, KCNQ2, MMD2, GREB1L, PTPRD, CRMP1, APLP1, MTTP, PTPRN2, EFNA2, FIGNL2, TSPAN11, FXYD6, TAGLN3, STMN3, GXYLT1P3, CACNG7, GAP43,
TUBB2B, KLHL14, MEX3A, LGI2, PTN, BSN, PNMA2, OR5AK4P, NRGN, TSPAN18, FGFBP3, MAPK10, HMGN2P6, ZNF423, MDK, HMGN2P3, DBX1, DCAF12L2, GALP, RPRML, KIF1B, LYPD1, MLC1, LPL, NEFM,
SORBS2, SIPA1L2, NXPH2, CNIH2, PPM1E, MED15P8, ZIC1, MGAT3, UBE2SP1, OR5AK2, CRABP1, GRM3, ANKRD63, SNX18P13, RP11-96L14.8, SALL2, BHLHE23, LRIG1, PATZ1, ZSCAN1, B4GALNT4, ABTB2, ILF3, TRIM24, RP11-1221G12.2,
TMSB15A, NEFL, ADGRL2, RP11-341A11.3, OLIG1, LMNB1, SNRPGP2, ZBTB12, TTBK1, FREM1, PRDM12, MAGI1, CSPG5, SLC8A3, SLC35F1, SNAI1P1, ASCL1, TRIM53CP, CRISPLD1, HMGN2P15, PBX2, FABP7, MSI2, SOX8, NR5A1,
FOXD4L4, CBX2, FZD3, NXF4, SPRY2, ABAT, NLGN3, NEUROG3, SHC3, MANEAL, FOXP4, CENPV, MYH10, FYN, EN1, ELFN1, EZH2, TRIM48, SFPQ, NECAB2, NASP, CKS1BP3, TIMELESS, DCHS1, SRGAP3,
GNG4, TENM3, CNN2P2, IGF2BP1, HIC2, SDK2, ZNF48, SNX18P4, PODXL2, FAM171A2, CADM4, KLHL25, OLFM3, CYP4F24P, DOT1L, CPLX2, KISS1R, LRRC4, ISYNA1, EWSR1, ARK2C, CCNJ, EFNB3, MTCL3, NELL2,
SMO, LLGL1, VANGL2, KCNJ4, PSPC1, TRIM49B, SMARCA4, GNG2, HIPK2, FAM201B, QKI, PRR36, HNRNPD, RP11-56P9.5, ASB12, SLC18A3, RGS8, FAM181A, PHF21B, STOX2, RP11-434H6.2, CDO1, RP11-424C20.2, SALL1, SMARCB1,
CHD7, EFNB2, MCM2, UBE2E3, EPB41, MCM7, FAM222A, SMARCD1, FUS, BCL9, NONO, AC007326.9, AC060834.2, C2orf72, CDH2, CALY, CCDC184, TEAD2, NRP2, SHISA3, DHX9, DYNLL2, TUBB2A, ALKAL2, ASPNAT,
CYTH2, DUX4L45, ENTR1P2, RP11-403B2.10, GNRHR2P1, SEC14L1, MAGEL2, RNF130, TCF3, MVB12B, HNRNPDL, APBA2, ZNF664, TCF12, AC000095.9, B3GAT1, SPRY1, PSD, NKAIN1, DPF1, ADGRA1, PAX7, RP11-344E13.1, CASKIN1, GDF1

Transcription factor: EN2 (engrailed homeobox 2)
